# PMC5733726 F1

Organism: Homo sapiens
Source: Enrichr library PFOCR Pathways 2023
Set type: genes read from a pathway figure of a published paper
Resource: https://pfocr.wikipathways.org/

Genes (20):
CXCL1, MMP1, IL17F, JAK1, IL22B, IL17RA, MALT1, IL27, BCL10, RASGRF1, MMP1A, HRAS, STAT1, IL22, JAK2, STAT3, IL17RC, EBP, IL6R, CARD9

Study: PMC5733726
